EHMT2 (Homo sapiens): relations recorded in MSigDB transcription factor motif sets

EHMT2 has its expression controlled by FOXO4; MAZ; MYB; PAX4; ZNF384.